Structure: spleen germinal center
Species: Mus musculus
Database: Alliance of Genome Resources curated wild-type expression
Identifier: EMAPA:35803
Parent terms: part of spleen white pulp
Aspect: anatomical structure

Genes expressed here (9):
- Bcl6 (B cell leukemia/lymphoma 6): (TS28, immunohistochemistry) PMID:15662416
- Rnaseh2b (ribonuclease H2, subunit B): (TS28, immunohistochemistry) PMID:22579044
- Rnaseh2c (ribonuclease H2, subunit C): (TS28, immunohistochemistry) PMID:22579044
- Ptprc (protein tyrosine phosphatase receptor type C): (TS28, immunohistochemistry) PMID:11575428
- Napsa (napsin A aspartic peptidase): (TS28, RNA in situ) PMID:11575428
- Aff1 (AF4/FMR2 family, member 1): (TS28, RNA in situ) PMID:9365243
- Zbtb7a (zinc finger and BTB domain containing 7a): (TS28, immunohistochemistry) PMID:15662416
- Rnaseh2a (ribonuclease H2, large subunit): (TS28, immunohistochemistry) PMID:22579044
- Prkcq (protein kinase C, theta): (TS28, RNA in situ) PMID:11335134
